bicarbonate transmembrane transporter activity
Homo sapiens, Harmonizome dataset GO Molecular Function Annotations 2015

Catalysis of the transfer of bicarbonate from one side of a membrane to the other. Bicarbonate is the hydrogencarbonate ion, HCO3-. (Gene Ontology, GO_0015106)

Link: http://amigo.geneontology.org/amigo/term/GO:0015106
Set type: molecular function

Genes (13):
- CFTR (CF transmembrane conductance regulator)
- SLC26A3 (solute carrier family 26 member 3)
- SLC26A6 (solute carrier family 26 member 6)
- SLC26A7 (solute carrier family 26 member 7)
- SLC26A9 (solute carrier family 26 member 9)
- SLC4A1 (solute carrier family 4 member 1 (Diego blood group))
- SLC4A10 (solute carrier family 4 member 10)
- SLC4A11 (solute carrier family 4 member 11)
- SLC4A4 (solute carrier family 4 member 4)
- SLC4A5 (solute carrier family 4 member 5)
- SLC4A7 (solute carrier family 4 member 7)
- SLC4A8 (solute carrier family 4 member 8)
- SLC4A9 (solute carrier family 4 member 9)
